PFOCR Pathways 2023
Organism: Homo sapiens
Source: Enrichr
Each entry lists genes read from a pathway figure of a published paper.

## PMC2645295 F1
Genes: IRF1, TRADD, TRAF2, TYK2, JAK1, JAK2

## PMC2645305 F3
Genes: ELF2, GSK3B, RHEB, TSC2, MTOR

## PMC2645860 F2
Genes: BCR, NOTCH1, EBP, CBFB, TRIB2

## PMC6161810 F1
Genes: CST1, DAPK1, RACK1, CDC42, MCU

## PMC2645908 F5
Genes: MCM4, MCM5, MCM6, MCM7, MCM2, MCM3

## PMC2647163 F3
Genes: APP, INSR, ARC, GSK3B, CDK5, BDNF, RAC1, FYN

## PMC2647628 F1
Genes: MYD88, RELA, CXCL12, CXCL13, TOLLIP, CXCR4, IRAK1, RELB

## PMC2649302 F3
Genes: GSK3B, APC, LRP6, RAC1, CDC42, RAF1

## PMC2649968 F4
Genes: SMUG1, MLH1, MSH6, MSH2, PMS2, ATR

## PMC2650010 F2
Genes: MAP4K3, RHEB, MLST8, TSC2, TSC1, MTOR

## PMC2650010 F3
Genes: RHEB, MLST8, TSC2, TSC1, MTOR

## PMC2650409 F6
Genes: REST, MLST8, RICTOR, PDK1, MTOR

## PMC2651172 F7
Genes: RHEB, TSC2, TSC1, PDK1, MTOR

## PMC6531411 F1
Genes: TH, DDC, KEAP1, CMA1, BAX, PTEN, TOPORS

## PMC6040288 F9
Genes: APP, RTN4, FES, LPL, FADD, TNF, BID

## PMC2651818 F3
Genes: TPI1, GPD1, GPD2, PGK1, GPN3, FBP1, GPN2

## PMC2652403 F1
Genes: RHEB, BAD, PTEN, TSC2, TSC1, MTOR, MDM2

## PMC2652867 F1
Genes: GSK3B, MTOR, PML, MDM2, SKP2

## PMC2653092 F5
Genes: PHOX2A, TH, HAND2, DBH, GATA3

## PMC2653380 F3
Genes: HSD3B7, CYP27A1, AMACR, AKR1C4, AKR1C6, BAAT

## PMC2653622 F2
Genes: SHH, SMO, SUFU, GLI2, GLI3

## PMC2654353 F5
Genes: LDHA, PGK1, TSC2, TSC1, PDK1, MTOR, HK2

## PMC4594188 F1E
Genes: ARFGEF2, NCOA7, SRF, RARA, CACNG2

## PMC2655983 F3
Genes: APC, SMAD4, CTNNB1, BRAF, KRAS

## PMC2656226 F9
Genes: CR1, C4B, CR2, C7, MASP2, C4A, CS

## PMC4148086 F1
Genes: COIL, E2F1, AKT1, PPP2R1A, CIP2A, FOXO1, MDM2

## PMC2657476 F1
Genes: SRC, BAD, STAT3, BCL2, GAB1, GRB2, PDK1, EGFR

## PMC2657775 F6
Genes: PROC, APC, SMAD4, ROCK2, NLK, WARS1, CER1

## PMC2657945 F1
Genes: RHEB, PTEN, TSC2, TSC1, PDK1, SGK1

## PMC2658537 F1
Genes: BAD, PTEN, TSC2, TSC1, BRAF, RICTOR, MTOR

## PMC7518341 F1
Genes: ACE2, BDNF, IL19, BAX, ATR

## PMC2659402 F3
Genes: STAT3, GRB2, OSMR, JAK1, JAK2

## PMC2659592 F7
Genes: LUM, PC, PCX, STAT6, LPA, IL13RA1, IL13RA2

## PMC2660327 F2
Genes: SRC, BAD, CTNNB1, KDR, BCL2

## PMC2661789 F1
Genes: ELF3, RHEB, PTEN, PDK1, MTOR, PDK2

## PMC2661962 F1
Genes: CD1D1, CD4, ZBTB16, MR1, CD27, CD1D

## PMC2517789 F1
Genes: CNTFR, CNTF, IL6R, LIF, OSM, LIFR, OSMR

## PMC2662567 F2
Genes: RHEB, SERPINE1, HGF, NF1, PLAUR, PLG, MTOR, CD44

## PMC2662567 F3
Genes: RHEB, SERPINE1, NF1, PTEN, MET, PLAUR, MTOR

## PMC2662697 F6
Genes: TLR2, MYD88, ABCA1, IRF3, CD14, CD36, TLR4

